Organism: Homo sapiens
Source: Harmonizome dataset Pathway Commons Protein-Protein Interactions
Set type: interacting protein
Association: protein-protein associations from low-throughput or high-throughput protein-protein interaction data
Measurement: association by data aggregation

Genes (15):
ELANE, POT1, MMRN1, PROC, SERPIND1, CSNK2A1, F10, CTSG, SERPINA3, CALR, PROS1, F2, SERPINA5, SERPINC1, SERPINE2

Gene list: F5
coagulation factor V (proaccelerin, labile factor). This gene encodes an essential cofactor of the blood coagulation cascade. This factor circulates in plasma, and is converted to the active form by the release of the activation peptide by thrombin during coagulation. This generates a heavy chain and a light chain which are held together by calcium ions. The activated protein is a cofactor that participates with activated coagulation factor X to activate prothrombin to thrombin. Defects in this gene result in either an autosomal recessive hemorrhagic diathesis or an autosomal dominant form of thrombophilia, which is known as activated protein C resistance. [provided by RefSeq, Oct 2008] (NCBI Entrez Gene Database, 2153)
Link: http://www.ncbi.nlm.nih.gov/gene/2153
